# catalytic complex

Organism: Homo sapiens
Source: Gene Ontology annotations
Aspect: cellular component
Further genes annotated only to more specific terms: 1968
Evidence codes: IDA direct assay; IEA electronic annotation; IPI physical interaction; ISS sequence or structural similarity; NAS non-traceable author statement

A protein complex which is capable of catalytic activity.

Genes annotated directly (45):
- PHF2 (PHD finger protein 2): part of, IPI PMID:21532585
- NEU2 (neuraminidase 2): part of, IDA PMID:26193330
- FKTN (fukutin): part of, IDA PMID:29477842
- GRHPR (glyoxylate and hydroxypyruvate reductase): part of, IDA PMID:16756993
- UGT2B7 (UDP glucuronosyltransferase family 2 member B7): part of, IPI PMID:27857056
- RTCB (RNA 2',3'-cyclic phosphate and 5'-OH ligase): part of, IDA PMID:38493148
- DNMT3B (DNA methyltransferase 3 beta): part of, IPI PMID:32083663
- DNMT3L (DNA methyltransferase 3 like): part of, IPI PMID:25383530; IPI PMID:32083663
- FKRP (fukutin related protein): part of, IDA PMID:29477842
- GBA3 (glucosylceramidase beta 3 (gene/pseudogene)): part of, IDA PMID:26193330
- NICN1 (nicolin 1, tubulin polyglutamylase complex subunit): part of, NAS PMID:35357568
- LPL (lipoprotein lipase): part of, IPI PMID:30559189
- DPH1 (diphthamide biosynthesis 1): part of, NAS PMID:30877278
- PANK1 (pantothenate kinase 1): part of, IPI PMID:17631502
- UGT1A1 (UDP glucuronosyltransferase family 1 member A1): part of, IPI PMID:27025983; IPI PMID:27857056
- CALM1 (calmodulin 1): part of, IDA PMID:11807546
- DPH2 (diphthamide biosynthesis 2): part of, NAS PMID:30877278
- TSLIG1 (tRNA splicing ligase complex subunit 1): part of, IDA PMID:38493148
- UGT1A9 (UDP glucuronosyltransferase family 1 member A9): part of, IPI PMID:27857056
- SUCLA2 (succinate-CoA ligase ADP-forming subunit beta): part of, IDA PMID:40108300
- GYG1 (glycogenin 1): part of, IDA PMID:35835870
- EXT1 (exostosin glycosyltransferase 1): is active in, IDA PMID:10679296; IDA PMID:36593275
- GPIHBP1 (glycosylphosphatidylinositol anchored high density lipoprotein binding protein 1): part of, IPI PMID:30559189
- ARID5B (AT-rich interaction domain 5B): part of, IPI PMID:21532585
- TPGS2 (tubulin polyglutamylase complex subunit 2): part of, NAS PMID:35357568
- EXT2 (exostosin glycosyltransferase 2): is active in, IDA PMID:10679296; IDA PMID:36593275
- DNMT3A (DNA methyltransferase 3 alpha): part of, IPI PMID:25383530
- SUCLG1 (succinate-CoA ligase GDP/ADP-forming subunit alpha): part of, IDA PMID:40108300
- GYS1 (glycogen synthase 1): part of, IDA PMID:35835870
- TTLL1 (TTL family tubulin polyglutamylase complex subunit L1): part of, NAS PMID:35357568
- UXS1 (UDP-glucuronate decarboxylase 1): part of, IDA PMID:23656592
- CALM3 (calmodulin 3): part of, IDA PMID:11807546
- PPCS (phosphopantothenoylcysteine synthetase): part of, IPI PMID:29754768
- CALM2 (calmodulin 2): part of, IDA PMID:11807546
- HSD17B10 (hydroxysteroid 17-beta dehydrogenase 10): part of, IPI PMID:38824131
- TRNT1 (tRNA nucleotidyl transferase 1): part of, IPI PMID:38824131
- TPGS1 (tubulin polyglutamylase complex subunit 1): part of, NAS PMID:35357568
- P3H3 (prolyl 3-hydroxylase 3): part of, ISS; IEA
- TRMT10C (tRNA methyltransferase 10C, mitochondrial RNase P subunit): part of, IPI PMID:38824131
- RXYLT1 (ribitol xylosyltransferase 1): part of, IDA PMID:29477842
- QPRT (quinolinate phosphoribosyltransferase): part of, IDA PMID:17868694
- LRRC49 (leucine rich repeat containing 49): part of, NAS PMID:35357568
- DECR1 (2,4-dienoyl-CoA reductase 1): part of, IDA PMID:15531764
- PCCA (propionyl-CoA carboxylase subunit alpha): part of, IPI PMID:20725044
- PCCB (propionyl-CoA carboxylase subunit beta): part of, IPI PMID:20725044

Genes annotated directly: part of, IEA (5):
P3H4, PLAA, PLOD1, RNF168, SCLY

Identifier: GO:1902494
Synonyms: enzyme complex
Parent terms: is a protein-containing complex
Child terms with annotated genes: phosphopyruvate hydratase complex (4); histone deacetylase complex (90); classical-complement-pathway C3/C5 convertase complex (4); telomerase holoenzyme complex (22); fatty acid synthase complex (1); proteasome core complex (20); calcium- and calmodulin-dependent protein kinase complex (5); guanylate cyclase complex, soluble (3); 1-alkyl-2-acetylglycerophosphocholine esterase complex (3); phenylalanine-tRNA ligase complex (2); DNA topoisomerase type II (double strand cut, ATP-hydrolyzing) complex (2); endopeptidase Clp complex (2); aminoacyl-tRNA synthetase multienzyme complex (11); glutamate-cysteine ligase complex (2); dynein complex (51); beta-catenin destruction complex (12); glutamyl-tRNA(Gln) amidotransferase complex (3); Elg1 RFC-like complex (6); box H/ACA snoRNP complex (4); SUMO activating enzyme complex (2); ribonuclease H2 complex (3); DNA helicase complex (4); elongator holoenzyme complex (6); isoamylase complex (1); tricarboxylic acid cycle heteromeric enzyme complex (14); proton-transporting ATP synthase complex (21); mRNA editing complex (8); tRNA-specific adenosine-34 deaminase complex (2); cytochrome complex (37); DNA ligase III-XRCC1 complex (7); gamma-secretase complex (7); catalytic step 1 spliceosome (68); catalytic step 2 spliceosome (107); phosphopantothenoylcysteine decarboxylase complex (1); box H/ACA scaRNP complex (4); tRNA-splicing ligase complex (8); ripoptosome (6); ubiquinone biosynthesis complex (6); nonsense-mediated decay complex (6); glucosidase complex (2); phosphatase complex (62); ATPase complex (151); heparanase complex (1); methylcrotonoyl-CoA carboxylase complex (2); endonuclease complex (53); exoribonuclease complex (25); GTPase complex (45); peptidase complex (154); beta-N-acetylhexosaminidase complex (2); oxidoreductase complex (154); transferase complex (1046); DNA repair complex (27)
